Compound: PD135099
Species: Homo sapiens
Database: Probes & Drugs

Targets (5):
- JAK3 (Janus kinase 3): covalent; biochemical pActivity 6.18
- BMX (BMX non-receptor tyrosine kinase): covalent; biochemical pActivity 7.8
- BLK (BLK proto-oncogene, Src family tyrosine kinase): covalent; biochemical pActivity 6.47
- BTK (Bruton tyrosine kinase): covalent; biochemical pActivity 7.72
- MTOR (mechanistic target of rapamycin kinase): biochemical pActivity 7.72
